# mesothoracic postnotum

Organism: Drosophila melanogaster
Source: Alliance of Genome Resources curated wild-type expression

The most posterior part of the mesothoracic tergum (Ferris, 1950). It lies partially under the scutellum with just a small crescent posterior to the scutellum visible from above (Ferris, 1950). It forms a deep phragma that projects into the thorax (Ferris, 1950). It is composed of two (bilateral) laterotergites and a (medial) mediotergite, separated by the postnotal ridges (Fabian et al., 2016).

Genes expressed here (1):
- sc (scute): (third instar larval stage, in situ reporter) PMID:7649474

Identifier: FBbt:00004588
Synonyms: mesopostnotum
Parent terms: is a sclerite; part of mesonotum
